Organism: Escherichia coli K-12
Source: Gene Ontology annotations
Aspect: biological process
Evidence codes: EXP inferred from experiment; IBA biological aspect of ancestor; IDA direct assay; IEA electronic annotation; IMP mutant phenotype

Genes annotated directly (17):
- bacA (undecaprenyl pyrophosphate phosphatase): acts upstream of or within, EXP PMID:15778224 | involved in, IBA
- dacA (D-alanyl-D-alanine carboxypeptidase DacA): acts upstream of or within, IDA PMID:14750804; IDA PMID:20545860; IDA PMID:7002918 | involved in, IEA
- dacB: acts upstream of or within, IMP PMID:2046551 | involved in, IBA
- dacD (D-alanyl-D-alanine carboxypeptidase DacD): acts upstream of or within, IDA PMID:27329754; IMP PMID:8955390 | involved in, IEA
- dpaA: involved in, IDA PMID:33947763; IBA; IEA
- elyC (envelope biogenesis factor): acts upstream of or within, EXP PMID:24391520; IMP PMID:24391520 | involved in, IBA
- mepA: acts upstream of or within, IDA PMID:11454209; IDA PMID:1369491; IMP PMID:2187143; IMP PMID:6343788 | involved in, IEA
- mepH: acts upstream of or within, IDA PMID:23062283 | involved in, IBA
- mepM: acts upstream of or within, IDA PMID:23062283
- mepS: acts upstream of or within, IDA PMID:23062283
- mltA (membrane-bound lytic murein transglycosylase A): acts upstream of or within, EXP PMID:9287002
- mltD (membrane-bound lytic murein transglycosylase D): involved in, IDA PMID:38422114; IEA; IBA
- mltG (endolytic murein transglycosylase): acts upstream of or within, IMP PMID:26507882
- nlpI (lipoprotein NlpI): acts upstream of or within, IDA PMID:32009249
- pbpG: acts upstream of or within, IDA PMID:7925376
- yafL (NlpC/P60 family protein YafL): involved in, IBA
- yfiH (purine nucleoside phosphorylase YfiH): acts upstream of or within, IMP PMID:28612943

Genes annotated directly: involved in, IEA (7):
mltF, mltC, dacC, slt, rlpA, ldtD, emtA

Further genes annotated to more specific terms (61):
- alr (alanine racemase 1)
- amiA (N-acetylmuramoyl-L-alanine amidase A)
- amiB (N-acetylmuramoyl-L-alanine amidase B)
- amiC (N-acetylmuramoyl-L-alanine amidase C)
- amiD (N-acetylmuramoyl-L-alanine amidase D)
- ampD (1,6-anhydro-N-acetylmuramoyl-L-alanine amidase)
- ampG (muropeptide:H(+) symporter)
- ampH
- anmK (anhydro-N-acetylmuramic acid kinase)
- ddlA (D-alanine--D-alanine ligase A)
- ddlB (D-alanine--D-alanine ligase B)
- ftsE (cell division protein FtsE)
- ftsI
- ftsW
- ftsX (cell division protein FtsX)
- glmM (phosphoglucosamine mutase)
- glmU (fused N-acetylglucosamine-1-phosphate uridyltransferase and glucosamine-1-phosphate acetyltransferase)
- ispU (ditrans,polycis-undecaprenyl-diphosphate synthase)
- ldcA (murein tetrapeptide carboxypeptidase)
- ldtA (L,D-transpeptidase LdtA)
- ldtB (L,D-transpeptidase LdtB)
- ldtC (L,D-transpeptidase LdtC)
- ldtE (L,D-transpeptidase LdtE)
- lpoA (outer membrane lipoprotein - activator of MrcA activity)
- lpoB (outer membrane lipoprotein - activator of MrcB activity)
- mepK
- mipA (MltA-interacting protein)
- mltB (membrane-bound lytic murein transglycosylase B)
- mpaA (murein tripeptide amidase A)
- mpl (UDP-N-acetylmuramate--L-alanyl-gamma-D-glutamyl-meso-2,6-diaminoheptanedioate ligase)
- mraY (phospho-N-acetylmuramoyl-pentapeptide-transferase)
- mrcA
- mrdA
- mrdB
- mreB (dynamic cytoskeletal protein MreB)
- mreC (cell shape determining protein MreC)
- mreD (cell shape determining protein MreD)
- mtgA
- murA (UDP-N-acetylglucosamine 1-carboxyvinyltransferase)
- murB (UDP-N-acetylenolpyruvoylglucosamine reductase)
- murC (UDP-N-acetylmuramate--L-alanine ligase)
- murD (UDP-N-acetylmuramoyl-L-alanine--D-glutamate ligase)
- murE (UDP-N-acetylmuramoyl-L-alanyl-D-glutamate--2,6-diaminopimelate ligase)
- murF (UDP-N-acetylmuramoyl-tripeptide--D-alanyl-D-alanine ligase)
- murG (N-acetylglucosaminyl transferase)
- murI (glutamate racemase)
- murJ (lipid II flippase MurJ)
- murQ (N-acetylmuramic acid 6-phosphate etherase)
- nagE (N-acetylglucosamine-specific PTS enzyme IIABC component)
- nagK (N-acetyl-D-glucosamine kinase)
- nagZ (beta-N-acetylglucosaminidase)
- nlpC (NlpC/P60 family lipoprotein NlpC)
- PBP1Balpha
- pbpC
- pgpB (phosphatidylglycerophosphatase B)
- rodZ (cytoskeleton protein RodZ)
- rrrD (lysozyme)
- rrrQ (putative lysozyme)
- ycjG (L-Ala-D/L-Glu epimerase)
- yegX (putative glycosyl hydrolase YegX)
- yiaT (outer membrane protein YiaT)

GO term: peptidoglycan metabolic process
The chemical reactions and pathways involving peptidoglycans, any of a class of glycoconjugates found only in bacterial cell walls and consisting of long glycan strands of alternating residues of beta-(1,4) linked N-acetylglucosamine and N-acetylmuramic acid, cross-linked by short peptides.
Identifier: GO:0000270
Synonyms: murein metabolic process; murein metabolism; peptidoglycan metabolism
Parent terms: is a glycosaminoglycan metabolic process
Child terms with annotated genes: peptidoglycan biosynthetic process (45); peptidoglycan catabolic process (15); peptidoglycan turnover (18)
